Gene class: Cilium biogenesis/degradation
Species: Homo sapiens
Database: Human Protein Atlas

Genes (201):
SNX10, KIAA0586, RSPH4A, RABL2B, AHI1, TMEM232, SNAP29, CCDC13, IFT43, CEP78, CCNO, SPAG6, CAMSAP3, CFAP58, CFAP46, CCDC28B, MKS1, WDR90, CPLANE1, LRRC56, KIF24, ARMC9, CFAP410, ENKD1, INTU,
WRAP73, TMEM67, TCTN1, CUL3, FHDC1, CEP41, SAXO1, ATP6V0D1, CFAP43, CDK10, CFAP263, RO60, CEP162, SSX2IP, B9D1, CFAP53, E2F5, BBS2, DYNC2I1, TBC1D31, DNAAF3, ODF2L, CEP131, TMEM216, FBF1,
PRICKLE3, CIBAR2, UBXN10, PLA2G3, CCDC78, PDCL, TUBD1, FLNA, CCDC88A, FOXJ1, CIMAP3, IFT88, RAB8A, TAPT1, DNAJB13, AURKA, BBS5, OFD1, CCDC61, HYLS1, CCDC32, CEP290, RPGR, RABEP2, IFT52,
IQUB, CEP20, TTC17, PTPN23, NPHP1, TMEM107, CCDC15, DCDC2, DYNC2LI1, CEP126, DNAI1, NDUFAF2, GSN, TCTN3, CIBAR1, CEP83, CROCC, TMEM138, STK36, CATIP, EHD1, MARK4, WTIP, KIF27, IFT74,
ODAD2, E2F4, OCRL, PCM1, SPAG16, UNC119B, AK7, CEP152, CFAP126, KCTD17, TTC8, CEP19, RSPH9, RP1L1, TTC12, GPR22, SPAG17, PARVA, IFT81, BBS7, IFT70A, MACIR, DNAAF19, CEP43, CEP164,
MCIDAS, DZIP1, ODAD3, CFAP221, TMEM231, WDR35, CCP110, RP1, JHY, IFT122, CEP97, NUBP1, TOGARAM1, IFT70B, WDR19, TCHP, DNAH9, CFAP54, TRAPPC14, SPEF1, PKN2, TCTN2, ATP6V1D, TMEM17, DNAAF5,
CC2D2A, TXNDC15, CEP89, POC1A, KIF3A, TTBK2, CCDC66, PTPDC1, AKAP4, TMEM237, ASAP1, POC1B, BBIP1, RFX2, DYNC2H1, C2CD3, TWF2, SDCCAG8, B9D2, CILK1, CPLANE2, IQCB1, CEP295, FAM161A, ENTR1,
NUBP2, BBS9, IFT38, BBS1, ARL6, IFT20, IFT140, TEKT4, DNAI2, CFAP206, CBY1, EHD3, WDPCP, CFAP65, FUZ, FAM149B1, BBS4, ALPK1, CEP250, IFT54, TEKT2, DEUP1, NEK1, RAB34, ACTR3,
HAP1
